# autosomal dominant nonsyndromic deafness 1

Organism: Mus musculus
Source: Alliance of Genome Resources disease annotations
Evidence codes: IEA electronic annotation

An autosomal dominant nonsyndromic deafness that is characterized by low frequency progressive hearing loss and has material basis in mutation in the DIAPH1 gene on chromosome 5q31.

Associated genes (1):
- Diaph1 (diaphanous related formin 1): implicated via orthology, IEA based on DIAPH1 (Hsa)

Identifier: DOID:0110541
Synonyms: autosomal dominant deafness 1; autosomal dominant deafness 1, with or without thrombocytopenia; AUTOSOMAL DOMINANT NONSYNDROMIC HEARING LOSS 1; DFNA1; hereditary low frequency hearing loss 1; Konigsmark syndrome
Parent terms: is a autosomal dominant nonsyndromic deafness
